Compound: methylprednisolone
Species: Homo sapiens
Database: DSigDB
Evidence: approved drug, ChEMBL activity

Targets (1):
- NFE2L2 (NFE2 like bZIP transcription factor 2): Potency 25.9 nM
